Organism: Mus musculus
Source: MSigDB 2026.2.Mm, BioCarta pathways

Members (17):
Ppp3cb, Gnaq, Prkca, Nfatc2, Calm3, Marcks, Ppp3ca, Nfatc1, Sp1, Prkcb, Sp3, Cdkn1a, Nfatc3, Ppp3cc, Plcg1, Calm1, Nfatc4

Gene list: BIOCARTA_CALCINEURIN_PATHWAY
Effects of calcineurin in Keratinocyte Differentiation. The differentiation of keratinocytes constantly replenishes the upper layers of human skin we lose each day. One factor that contributes to terminal keratinocyte differentiation is increased levels of intracellular calcium. Adding calcium to the medium of cultured keratinocytes elevates intracellular calcium and triggers differentiation. Intracellular calcium levels are also increased in response to phospholipase C activation, producing IP3 and releasing calcium from stores in the ER. Intracellular calcium alters multiple signaling pathways, one of which is binding to calmodulin to activate the serine-threonine protein phosphatase calcineurin. Calcineurin dephosphorylates and activates the transcription factor NFAT and both calcineurin and NFAT are expressed in differentiating keratinocytes. Activated NFAT can regulate transcription through binding its own cognate DNA binding site. One marker of keratinocyte differentiation, the p21 gene, is activated by NFAT by a different mechanism, with NFAT activating the p21 promoter by acting as a coactivator for the transcription factors Sp1 and Sp3. Another protein activated by calcium that may be involved in keratinocyte differentiation is protein kinase C (PKC). One substrate of activated PKC is MARCKS (myristoylated alanine-rich kinase C substrate). Phosphorylation of MARCKS by PKC in intact keratinocytes is not induced during calcium-induced differentiation, but does increase when tested in vitro. PKC activity is increased by calcium during keratinocyte differentiation but PKC MARCKS phosphorylation is blocked by the formation of a complex between calmodulin and MARCKS. The immunosuppressants cyclosporin-A (CsA) and FK506 inhibit T cell activation through indirect inhibition of NFAT activation and have several side effects including changes in the skin, suggesting that calcineurin activity may play a role in normal skin physiology. CsA is used to treat psoriasis, a disease involving abnormal proliferation of skin cells. The activity of CsA in treating psoriasis may involve inhibition of immune cells, but may also directly involve inhibition of calcineurin activity in keratinocytes.
